Disease: Familial malignant melanoma of skin
Species: Homo sapiens
Database: DisGeNET, all sources
UMLS: C4511622
Class: Neoplastic Process

Score below 0.1, mostly text-mined (6):
CDK4 CDKN2A CMM S100A4 SAI1 POT1
